Therapeutic Target Database, clinical trial target

Drugs by highest clinical status
Phase 3: Yttrium (90Y) clivatuzumab tetraxetan
Phase 2/3: TG-4010 (modulator)
Phase 2: ICO-25; MUC1-Poly-ICLC; AS-1402; Emepepimut-S; GO-203-2c (inhibitor); SAR-566658; Pankomab-GEX
Phase 1/2: ImMucin; G0-203-2c (modulator); CAR-T cells targeting MucI (car-t-cell-therapy); Anti-MUC1 CAR T Cells (car-t-cell-therapy); Anti-MUC1 CAR-T cells (car-t-cell-therapy); Anti-MUC1 CAR T Cells (car-t-cell-therapy); Anti-MUC1 CAR-T cells (car-t-cell-therapy); MUC-1 CART cell immunotherapy (car-t-cell-therapy); Muc1-specific gene-engineered T cells (car-t-cell-therapy); BrevaRex; CAR-T cells targeting Muc1 (car-t-cell-therapy)
Phase 1: ONT-10; CAR-T Cells targeting MUCI (car-t-cell-therapy); CART-Muc1 cells (car-t-cell-therapy); Anti-MUC1 mab (modulator); CAR-T cells targeting MUC1 (car-t-cell-therapy); MUC-1 dendritic cancer vaccine; TnMUC-1 CAR-T cell therapy; HuMNC2-CAR44 T cells
Preclinical: CAR-T cells targeting Mucl (car-t-cell-therapy)
Investigative: TG-1031 (modulator)

Function: Can act both as an adhesion and an anti-adhesion protein. May provide a protective layer on epithelial cells against bacterial and enzyme attack. The alpha subunit has cell adhesive properties.
Synonyms: Tumour-associated antigen mucin 1; Tumor-associated mucin; Tumor-associated epithelial membraneantigen; Tumor-associated epithelial membrane antigen; Polymorphic epithelial mucin; Peanut-reactive urinary mucin; PUM; PEMT; PEM; MUC-1; Krebs von den Lungen-6; KL-6; H23AG; Episialin; EMA; Carcinoma-associated mucin; Cancer antigen 15-3; CD227 antigen; CD227; CA 15-3; Breast carcinoma-associated antigen DF3
Gene: MUC1
Target: Mucin-1 (MUC1)
